Organism: Homo sapiens
Source: Harmonizome dataset COMPARTMENTS Text-mining Protein Localization Evidence Scores
Set type: cellular component
Association: protein-cellular component associations from automated text-mining of biomedical literature
Measurement: association by text-mining

Genes (56):
RPGR, RPGRIP1, MAK, LCA5, POC1B, KIF3A, FAM161A, SDCCAG8, KIF17, MYO7A, KIF3C, IFT88, PDZD7, FRMD6, CEP290, COA8, ARL3, FAM161B, CETN2, RSPH9, IQCB1, IFT20, USH2A, ADGRV1, CETN1,
KIF3B, RP2, DYNC2LI1, CC2D2A, NINL, WDR19, EFHC1, IFT57, MKKS, RHO, WHRN, NPHP4, NPHP1, OFD1, CRB1, USH1C, EXOC5, DYNC2H1, MATN3, PCDH15, GRK1, ABCA4, ROM1, DCTN2, RAB8A,
AMD1, NUMB, SMC3, GPR162, CETN3, MMP8

Gene list: photoreceptor connecting cilium
A nonmotile primary cilium that has a 9+0 microtubule array and forms the portion of the axoneme traversing the boundary between the photoreceptor inner and outer segments. (Gene Ontology, GO_0032391)
